# miR-128-3p

Organism: Homo sapiens
Source: TargetScan Human 7.2
Method: predicted from conserved seed matches in 3' UTRs; 8mer sites are usually the strongest, then 7mer-m8 and 7mer-A1

Predicted targets whose best site is 7mer-a1 (468):
ABHD5, ABL2, AC005726.1, ACTA2, ACVR1C, ADAM19, ADAMTS10, ADGRA3, ADGRD1, ADGRG6, ADORA2B, AFAP1, AGFG1, AGO2, AGPAT3, AGRN, AKIRIN1, ANK2, ANKFY1, APPBP2, ARF3, ARFGEF1, ARID2, ARX, ATP10B,
ATP2B1, ATP5MC3, B3GNT7, BACE1, BAK1, BBX, BCL2L13, BCL3, BEND3, BEX3, BICC1, BLTP1, BMP2K, BMP3, BMPR2, BRPF3, BRSK1, BRSK2, BRWD3, BZW1, C19orf81, C1orf52, C8orf88, CACNA1A, CACNA2D3,
CACYBP, CADM1, CAND1, CAPZA1, CBFA2T3, CBFB, CCDC120, CCDC149, CCDC28B, CCM2, CCN4, CCNG1, CCNJ, CCNK, CCNY, CD2AP, CDH11, CDH5, CDK18, CDS2, CEP135, CHIC1, CHST1, CKAP4, CLCN3,
CNN3, CNNM2, CNOT7, COLGALT2, COLQ, CPEB3, CPEB4, CPNE2, CREB1, CREBRF, CRTC1, CSDC2, CSRNP1, CSRP2, CTH, DAB2IP, DCPH1, DENND11, DENND5B, DEPDC1B, DGKE, DKK2, DLL4, DNAAF9, DNAJC13,
DROSHA, DTNA, DUSP5, E2F6, E2F7, EBF3, EDAR, EDEM3, EDRF1, EEPD1, EFNA2, EFNB2, EHD3, EHF, EIF5, ELAVL2, ELFN2, ELL2, EN2, EPB41, EPB41L1, EPB41L4A, ERG, EYA1, EYA4,
FAM133B, FAM13A, FAM193B, FAM222A, FAM222B, FBLN5, FBXL20, FBXW7, FGD6, FGF14, FKBP14, FLRT3, FOSB, FOXN4, FOXP2, FOXP4, FUBP1, FZD3, GAB1, GALNT3, GALNT5, GALNT7, GAREM1, GATA2, GCC2,
GDF6, GFPT1, GFPT2, GLRA2, GMPS, GNA13, GNG12, GNS, GOLM1, GORASP1, GPR174, GPR75, GPRIN3, GRB2, GRM5, GSPT1, GSPT2, GXYLT1, HAPLN1, HBEGF, HCN4, HEG1, HIVEP3, HLX, HNF4G,
HNRNPF, HOXA10, HOXA5, HOXB8, HOXC6, HSPD1, HUNK, ID3, IKZF2, IKZF5, ING5, INSR, IPMK, ITGA2, ITGA8, ITSN2, JMJD1C, KBTBD8, KCMF1, KCNA4, KCNA6, KCNJ6, KCNN3, KCTD16, KDM3A,
KIF3A, KITLG, KLF3, KLHL31, KMT2C, KPNA3, KPNA6, KPNB1, KSR1, LARP4, LDLR, LEP, LIFR, LIMK1, LIN28B, LONRF1, LOX, LPCAT1, LSM12, LYPD3, LYSMD3, LZTS3, MAGI3, MAN2A1, MAN2A2,
MANEAL, MAP3K4, MARCHF5, MARCKS, MATN3, MBTD1, MDGA1, MED14, MEIS2, MEPCE, METTL21A, MFHAS1, MICAL2, MICU3, MIER3, MKNK2, MMD, MN1, MSI1, MTURN, MUC19, MYH10, MYT1, N4BP1, NABP1,
NACC2, NAV2, NBEAL1, NCBP3, NCOA1, NCOA7, NDUFS4, NEDD4, NEK6, NEMP2, NETO1, NEURL1B, NEURL4, NFASC, NFAT5, NFE2L2, NIPAL4, NLN, NOL4, NOVA1, NPEPPS, NR1D2, NR2F2, NR2F6, NR5A2,
NRARP, NRK, NRP2, NRXN1, NSD1, NTN1, NXF1, OAF, OTX2, PAIP2B, PALM2, PANK1, PAPPA, PAPSS2, PARD6B, PAX6, PCDH9, PCGF3, PCNX1, PDE3B, PDGFRA, PDLIM4, PDS5B, PEAK1, PEDS1,
PEDS1-UBE2V1, PEG10, PELI2, PER2, PGM2L1, PHLPP2, PIK3CA, PKIA, PKIB, PLA2G15, PLAA, PLAG1, PLCL2, PLEKHH1, PLEKHH2, PLPP3, PLPPR1, PLPPR5, PLXND1, PMF1-BGLAP, PNISR, POM121C, POU2F3, PPARG, PPIF,
PPP4R2, PRDM16, PRMT8, PRPF19, PSEN1, PTCHD1, PTGDR, PTGER3, PTGFRN, PURA, PXN, QKI, RAB39B, RAD54L2, RALGAPA2, RAPGEF2, RASA2, RBPMS2, REPS1, RGPD4, RGPD6, RGS17, RIPOR2, RNF141, RNF146,
RORA, RPGRIP1L, RPN1, RREB1, RSPO3, RUFY3, RUNX1, RXRA, SATB2, SCN1A, SCN3B, SEMA6A, SEMA7A, SERBP1, SFPQ, SFRP1, SGPP1, SHE, SHH, SIK1, SIPA1L3, SIX1, SKOR1, SLC10A7, SLC16A1,
SLC16A10, SLC25A16, SLC30A7, SLC35F1, SLC38A4, SLC39A11, SLC6A6, SLC7A11, SLC9A7, SLIT2, SMAD5, SMAD9, SMIM14, SNAI1, SNAP25, SOS1, SOWAHA, SOX11, SPINDOC, SPRY2, SPTLC2, SRL, SRSF1, SRSF9, SS18L1,
SSH1, ST6GALNAC3, STAB2, STAC, STAG1, STIMATE, STK32B, STK39, SUCO, SURF4, SYDE1, SYNRG, TAF5L, TAOK1, TBC1D4, TCIM, TET1, TGFBR3, TGOLN2, THAP1, THOC1, THRB, TLK2, TLNRD1, TMBIM6,
TMCC1, TMED5, TMEM123, TMEM170A, TMEM170B, TNIK, TNRC18, TRAF3, TRAPPC8, TRERF1, TRIM23, TRIP4, TRPV3, TSC1, TXLNG, UAP1, UBE2D1, UBE2F, UBE2V1, UNKL, URGCP, USP42, USP46, VASH2, VAT1L,
VAV3, WIPF2, WNK3, WSB1, ZBTB34, ZBTB42, ZCCHC24, ZFHX4, ZFP36L2, ZHX1, ZMAT3, ZMYM4, ZNF280C, ZNF395, ZNF462, ZNF608, ZNF800, ZZZ3

Predicted targets whose best site is 7mer-m8 (376):
ABHD12B ABHD17B ADAM10 ADCY2 ADCY6 ADD2 AFF4 AGFG2 AGO3 AMD1 APLNR ARHGEF11 ARHGEF37 ARID3A ARID4B ARL8B ARPP21 ARRDC4 ATP11B ATP8A1 ATP9A ATXN3 AXIN1 BAZ2B BTG2
CA10 CABLES1 CALN1 CBX5 CCDC50 CCDC6 CCDC88A CCDC88C CCT3 CDC6 CDYL2 CHRM2 CITED2 CLCN5 CLCN6 CLP1 CLSTN2 CNOT1 CNOT6 CNR1 CNTN2 COL26A1 COL3A1 CORO1C COX7B
CPD CRKL CSE1L CTDSPL CTDSPL2 CYB561D1 DAZAP2 DCAF7 DCBLD2 DCUN1D1 DDAH1 DDHD1 DDI2 DDX6 DGKI DIRAS2 DLG2 DLK1 DMBX1 DNAJB1 DPYSL5 DRP2 DST DTX1 DUSP13B
E2F3 EBF4 ECE1 EFR3A EIF2B3 ELOVL4 ELOVL6 EN1 EPB41L2 ERP44 FAAP100 FAAP24 FADS1 FAM133A FAM177A1 FAM53C FAM78A FAXC FBXO21 FBXO30 FCHSD1 FIGN FOSL2 FOXB1 FOXO4
FOXQ1 FRMD4A FUBP3 FURIN FXR2 GABBR2 GABRB1 GAD1 GCC1 GDF11 GGA2 GHR GRAMD2A GREB1L GRIA1 GRIN2B GRIN2D GTF2A2 HAND2 HAO1 HDAC4 HECTD1 HGF HIPK2 HIPK3
HOXA10-HOXA9 HOXA9 HSD17B8 IFFO2 IGF1 IGSF3 ILDR2 INSM1 IPO7 IRS4 JAG1 JCHAIN KAT6A KAT7 KCNAB1 KCND3 KCNK10 KDM7A KIAA0232 KIAA1549L KLF4 KLHDC8A KLHL18 KMT2A KPNA5
LHX1 LIN28A LMBR1L LMNB1 LMTK2 LMX1B LRAT LRATD2 LRRFIP1 LSAMP MACROH2A1 MAFG MAP3K2 MAP4K5 MAPK1 MAPK6 MAPRE2 MARCHF8 MBD5 MBLAC2 MCF2L MDM4 MED1 MED13 MEGF11
MGAT1 MGAT4B MIEF1 MIGA2 MIPOL1 MLLT10 MME MNT MOB1B MPP2 MPPED2 MSANTD3-TMEFF1 MTDH MVB12B MXI1 MYBL1 MYOCD NAIF1 NALF1 NALF2 NAPEPLD NAV3 NCAM1 NCAN NDST1
NECTIN4 NETO2 NFIA NFIB NIBAN1 NIPBL NKX3-2 NPAS3 NPAT NPTX1 NUS1 ONECUT2 ONECUT3 OSER1 OTUD7A PACS1 PCDH1 PCM1 PDE1B PDK3 PDLIM2 PELI3 PFKM PGP PHAF1
PHF20 PHF6 PIK3C2A PIK3R1 PLAGL1 PLEKHM1 PLXNC1 POFUT1 POGZ POTEG POTEM POU2F1 POU3F3 PPARGC1A PPP1R9A PPP4R1L PRCP PRICKLE1 PRKD1 PRR12 PTBP2 PTPN4 PTPN5 PTPRB RAB11FIP1
RAB15 RAB24 RAD51D RAI14 RASD2 RASGEF1B RBP2 REEP2 RERE RIMS3 RLIM RNF38 RNPEPL1 RORB RPL36A-HNRNPH2 RPS6KA5 RRAS RSBN1 RSBN1L SAMD12 SAMTOR SAR1A SASH1 SAYSD1 SBNO1
SCD SCYL3 SEC61A1 SEM1 SERTAD2 SET SETD7 SFMBT2 SH3PXD2A SHOC2 SIRT1 SLC29A4 SLC39A10 SLC6A1 SLC7A14 SLC8A1 SLCO3A1 SLIT1 SLK SMAP1 SMARCA2 SMG1 SMPD3 SOCS5 SP2
SP4 SPG21 SPOPL SPRY3 SPTBN1 SRCIN1 SREK1 SRP72 STEAP3 STK24 STK35 STK38L STRN4 SUZ12 SYNDIG1 TACC1 TAF4 TAL1 TANC2 TBC1D13 TBC1D22B TBC1D25 TBC1D9B TCF4 TENT4A
TERF2 TFDP2 TFEB THAP11 TIAL1 TMEFF1 TMEM120B TMEM132E TMEM151B TMEM178B TMEM229A TMEM248 TMEM64 TMX1 TOX4 TPD52L2 TRABD TRIM67 TSPAN14 TSTD2 TTC28 TUB UBE2E2 UBE2E3 UBE2K
UBN2 UBXN7 UGCG ULK1 UPF1 UST VCAN VCL VGLL3 VPS4B WDFY2 WEE1 XPR1 ZBTB14 ZBTB39 ZC3H12B ZC3H12C ZEB1 ZNF185 ZNF24 ZNF385A ZNF488 ZNF618 ZNF638 ZNF652
ZNF784

Predicted targets whose best site is 8mer (381):
RAB4A MAPK10 YPEL2 CDIP1 SLC24A4 FBXO33 UBE2N GNB5 PDE7B ADAMTS5 ASAP1 CISD2 TXNIP ZFP36L1 PRKX OPA1 FNDC4 CA12 RP13-996F3.4 SPTY2D1 LCOR KCNMB4 WDR7 NCS1 INO80D
PPIG KIAA1549 PINX1 GRIK3 SALL4 TMEM25 NHS TTC39A DPY19L3 CCDC85C P2RY2 RP13-996F3.5 SYT1 ZKSCAN2 CA7 H3-5 GLTP RET UBR1 SLC5A3 PDP2 WDTC1 SYT2 SFXN2 WNK1
SAMD10 DCX ROR1 UNC80 SMIM17 GOLGA6B ARHGAP19-SLIT1 CEMIP SEC22A UBE2W RCOR3 TNR JADE2 NEUROD4 DTX4 NXT2 PTPRT DUSP18 ELP6 RAB27A TGFBR1 CRP LANCL3 SCAMP3 HTT
ARHGAP12 RND3 FRMPD3 POGLUT1 LINC03040 HMGB3 RNGTT AMER2 WNT3A SLC35F3 VANGL2 DLGAP3 SV2A SMAD2 NFX1 LBH SNX12 RAP1B GSK3B MAP2K7 GOLGA8A PPP1CC RAB33B SNX18 MINPP1
CYP39A1 CDS1 TGFBR2 CABP1 IKZF1 TAS2R5 CSF1 DCAF17 ELMO1 NMRK1 THAP2 ARID1B SLC26A11 APBA2 BEND4 PALS2 EEIG1 MTSS2 TNPO1 FEM1B PTPN9 SLC25A25 CTDSP2 VEGFC PITHD1
FAM184A HIP1 CACNG2 KCNA1 PSME3IP1 TRMT2A PLAGL2 NRBF2 ERC2 HYCC1 SORL1 CXADR MED13L MTMR4 KCNK12 TYW1 RAB20 GOLGA6D STIM2 STAT1 MSI2 PITPNM2 SAMD9L CECR2 MDN1
TAF3 CCNT2 FOXN3 ARHGAP21 DOT1L SH3RF1 KCNJ3 TMTC2 EML1 TMEM266 KIRREL1 GOLGA6A DNAJC3 PDE3A ZFHX3 GPRIN2 MSL1 RPS6KB1 RCAN2 PHC2 MOSPD3 COL21A1 CASC3 DIRAS1 PLK2
ADCY3 ACOT11 CDH24 OTULIN DIDO1 TDP1 SLC39A13 TGIF2 RFX3 NRIP2 NREP ARB2A TTC9 BCORL1 GPAM UGT8 IRS1 EGR3 SMURF2 TMEM167A GATAD2A PAIP2 UNC13C SEMA6D ALDH4A1
STK40 ROBO1 YWHAB LRP6 WASHC4 DVL2 ITGA5 GPR135 PHGDH BMI1 ARMC8 PPME1 RELN RBM15B ALDH1L2 KCNK2 LIN7C HIC1 GOLGA6C BAHD1 LDLRAD3 BAG2 SCAI PRELID2 MAPK8IP3
CCDC71 GJA3 NEK2 ZBTB37 PPM1E HOXA13 LAPTM4B RNF144A PTGR3 CABLES2 DCUN1D4 NF1 ABCB9 CAMK1D ZC3H12D ABCA12 ALG9 ZBTB20 AMMECR1L NT5C1A NGLY1 SH3BGRL2 SPATA2 PHB1 TNRC6B
GOLGA6L10 F3 DDB1 AFF3 NAA15 MET CLPP CAPN7 ZNRD2 PDE8B FUT9 MTA3 ZNF704 PNRC2 VANGL1 NEBL OSBPL10 NEUROD6 NPTX2 COL11A2 APEX1 ST8SIA4 PPFIA2 VWC2L PDK1
RYBP LASP1 AK4 ZNF827 PDPK1 TCEANC2 XCR1 AK2 CCDC92 PLCE1 GATA6 TEX2 CASP8 SGMS1 GOLGA6L4 SHISA6 KBTBD11 PTCHD4 MDFI NAA50 TEAD1 UBE2NL SP1 FRYL RNF182
PDPN DCP2 GREM1 IGLON5 RETREG3 NEO1 NGFR EPHB2 CDR2L YPEL3 NPTXR MED12L TLX1 SRGAP2 AP5M1 PDHX C11orf87 GPATCH2L DCC PAX9 BLOC1S5 G6PC3 ISL1 RARA H3-3B
PPP4C RESF1 FBLN2 MAPKAPK3 SFMBT1 ORC5 MAPK14 TMEM91 SH2D3C PDIA5 SZRD1 SLITRK3 MBOAT2 USP49 ITPKC GPD2 COMMD3-BMI1 EIF2S2 SS18 ZNF385D ABCA1 SLC22A23 PDE10A ENAH UBR5
WBP1L RGL2 TMSB10 CDON DOCK11 HYCC2 ZBTB3 VWDE PHF24 NUP210 BHLHE41 GPR61 SRPK2 ATL3 DYNLL2 MOSMO ATXN10 FBRSL1 COL27A1 ACVR2A SEC24A MIER2 DCP1A C1orf21 SOCS6
C2CD2 MIR1915HG PGAP1 STOX2 ERMP1 GCNT2
